# regulation of axon guidance

Organism: Sus scrofa
Source: Gene Ontology annotations
Aspect: biological process
Evidence codes: IEA electronic annotation

Any process that modulates the frequency, rate or extent of axon guidance.

Genes annotated directly (2):
- NOVA2 (NOVA alternative splicing regulator 2): involved in, IEA
- KIF21A (kinesin family member 21A): involved in, IEA

Further genes annotated to more specific terms (3):
ATOH7, POU4F2, SLIT2

Identifier: GO:1902667
Synonyms: regulation of axon pathfinding
Parent terms: is a regulation of neuron projection development; is a regulation of chemotaxis
Regulates: regulates axon guidance
Child terms with annotated genes: regulation of retinal ganglion cell axon guidance (3); negative regulation of axon guidance (1); positive regulation of axon guidance (1)
